Organism: Homo sapiens
Source: Harmonizome dataset HMDB Metabolites of Enzymes
Set type: metabolite
Association: protein-metabolite associations by manual literature curation
Measurement: association by literature curation

Genes (34):
- MOGAT2 (monoacylglycerol O-acyltransferase 2)
- MOGAT3 (monoacylglycerol O-acyltransferase 3)
- CPT1B (carnitine palmitoyltransferase 1B)
- LIPA (lipase A, lysosomal acid type)
- APOA1 (apolipoprotein A1)
- PNLIPRP1 (pancreatic lipase related protein 1)
- CEL (carboxyl ester lipase)
- CPT2 (carnitine palmitoyltransferase 2)
- SLC27A1 (solute carrier family 27 member 1)
- P4HB (prolyl 4-hydroxylase subunit beta)
- LIPF (lipase F, gastric type)
- CETP (cholesteryl ester transfer protein)
- CES1 (carboxylesterase 1)
- PNPLA3 (patatin like domain 3, 1-acylglycerol-3-phosphate O-acyltransferase)
- LIPE (lipase E, hormone sensitive type)
- LIPG (lipase G, endothelial type)
- CD36 (CD36 molecule (CD36 blood group))
- APOA5 (apolipoprotein A5)
- APOB (apolipoprotein B)
- LPL (lipoprotein lipase)
- MTTP (microsomal triglyceride transfer protein)
- DGAT1 (diacylglycerol O-acyltransferase 1)
- APOE (apolipoprotein E)
- LIPC (lipase C, hepatic type)
- MOGAT1 (monoacylglycerol O-acyltransferase 1)
- APOA4 (apolipoprotein A4)
- DGAT2 (diacylglycerol O-acyltransferase 2)
- PLB1 (phospholipase B1)
- PNLIP (pancreatic lipase)
- PNPLA4 (patatin like domain 4, phospholipase and triacylglycerol lipase)
- MGLL (monoglyceride lipase)
- CPT1A (carnitine palmitoyltransferase 1A)
- APOC3 (apolipoprotein C3)
- PNLIPRP2 (pancreatic lipase related protein 2 (gene/pseudogene))

Gene list: TG(24:0/20:3(5Z,8Z,11Z)/18:1(11Z))
Link: http://www.hmdb.ca/metabolites/HMDB47296
